# negative regulation of vascular wound healing

Organism: Mus musculus
Source: Gene Ontology annotations
Aspect: biological process
Evidence codes: IBA biological aspect of ancestor; IDA direct assay; IEA electronic annotation; IMP mutant phenotype; ISO sequence orthology

Any process that decreases the rate, frequency, or extent of blood vessel formation when new vessels emerge from the proliferation of pre-existing blood vessels and contribute to the series of events that restore integrity to damaged vasculature.

Genes annotated directly (5):
- Alox5 (arachidonate 5-lipoxygenase): involved in, IMP PMID:24226420
- Serpine1 (serine (or cysteine) peptidase inhibitor, clade E, member 1): involved in, IMP PMID:9386191; IBA; ISO
- Slc12a2 (solute carrier family 12, member 2): acts upstream of or within, IMP (occurs in brain) PMID:28577991
- Tafa5 (TAFA chemokine like family member 5): acts upstream of or within, IDA (occurs in femoral artery) PMID:29453251; ISO PMID:29453251
- Tnf (tumor necrosis factor): involved in, IEA; ISO

Identifier: GO:0061044
Parent terms: is a negative regulation of angiogenesis; is a regulation of vascular wound healing; is a negative regulation of wound healing
Regulates: negatively regulates vascular wound healing
